Organism: Homo sapiens
Source: Orphanet rare diseases and associated genes

Associated genes (1):
- GNA14 (G protein subunit alpha 14): disease-causing somatic mutation(s), PMID:27476652

Disease: Kaposiform hemangioendothelioma
A rare, locally aggressive, cutaneous or visceral vascular tumor characterized by either superficial lesions presenting as blue-purple infiltrated ill-defined plaques, or deep lesions usually manifesting with coagulation abnormality. They are associated in about 3 out of 4 of cases with potentially lethal thrombocytopenia and consumption coagulopathy (Kasabach-Merritt phenomenon; KMP).
Identifier: ORPHA:2122
Parent terms: is a Borderline vascular tumor; is a Rare soft tissue tumor; is a Pediatric soft tissue cancer
